Folate Metabolism
Mus musculus, SMPDB, Enrichment Map gene sets

Identifier: SMP0000053
Note: members projected from human orthologs

Genes (11):
Aldh1l1, Dhfr, Fpgs, Ftcd, Mtfmt, Mthfd1, Mthfd1l, Mthfd2, Mthfr, Mthfsl, Slc46a1
